Organism: Bos taurus
Source: Gene Ontology annotations
Aspect: biological process
Evidence codes: IBA biological aspect of ancestor; IEA electronic annotation; ISS sequence or structural similarity

Genes annotated directly (5):
- SLC22A1 (solute carrier family 22 member 1): involved in, ISS; IEA
- SLC22A6 (solute carrier family 22 member 6): involved in, IEA; ISS
- SLC22A7 (solute carrier family 22 member 7): involved in, ISS; IEA
- SLCO2A1 (solute carrier organic anion transporter family member 2A1): involved in, IBA
- SLCO3A1 (solute carrier organic anion transporter family member 3A1): involved in, IEA; IBA

Genes annotated directly: involved in, IEA (4):
- SLC22A11 (solute carrier family 22 member 11)
- SLC22A2 (solute carrier family 22 member 2)
- SLC22A8 (solute carrier family 22 member 8)
- SLCO4A1 (solute carrier organic anion transporter family member 4A1)

Further genes annotated to more specific terms (2):
- LEP (leptin)
- NOS2 (nitric oxide synthase 2)

GO term: prostaglandin transport
The directed movement of prostaglandins into, out of or within a cell, or between cells, by means of some agent such as a transporter or pore.
Identifier: GO:0015732
Parent terms: is a fatty acid transport; is a icosanoid transport
Child terms with annotated genes: prostaglandin secretion (2)
